HP_OLIGOMENORRHEA
Homo sapiens, MSigDB 2026.2.Hs, Human Phenotype Ontology

Oligomenorrhea. Infrequent menses (less than 6 per year or more than 35 days between cycles). [https://orcid.org/0000-0002-0736-9199, PMID:22594864]

Exact source: HP:0000876

Members (42):
- PHKG2 (phosphorylase kinase catalytic subunit gamma 2)
- CISD2 (CDGSH iron sulfur domain 2)
- H6PD (hexose-6-phosphate dehydrogenase/glucose 1-dehydrogenase)
- MSH5 (mutS homolog 5)
- AIP (AHR interacting HSP90 co-chaperone)
- SYCP2L (synaptonemal complex protein 2 like)
- NPAP1 (nuclear pore associated protein 1)
- PRLR (prolactin receptor)
- RNF216 (ring finger protein 216)
- TPR (translocated promoter region, nuclear basket protein)
- USP48 (ubiquitin specific peptidase 48)
- FANCM (FA complementation group M)
- CIDEC (cell death inducing DFFA like effector c)
- MEIOB (meiosis specific with OB-fold)
- HERC2 (HECT and RLD domain containing E3 ubiquitin protein ligase 2)
- CDH23 (cadherin related 23)
- SNORD116-1 (small nucleolar RNA, C/D box 116-1)
- LHB (luteinizing hormone subunit beta)
- GPR101 (G protein-coupled receptor 101)
- USP8 (ubiquitin specific peptidase 8)
- FOXL2 (forkhead box L2)
- STUB1 (STIP1 homology and U-box containing protein 1)
- LARS2 (leucyl-tRNA synthetase 2, mitochondrial)
- TP53 (tumor protein p53)
- MAGEL2 (MAGE family member L2)
- MKRN3 (makorin ring finger protein 3)
- ERCC6 (ERCC excision repair 6, chromatin remodeling factor)
- NR3C1 (nuclear receptor subfamily 3 group C member 1)
- GNAS (GNAS complex locus)
- PWRN1 (Prader-Willi region non-protein coding RNA 1)
- ATRX (ATRX chromatin remodeler)
- GALT (galactose-1-phosphate uridylyltransferase)
- PHKA2 (phosphorylase kinase regulatory subunit alpha 2)
- PWAR1 (Prader Willi/Angelman region RNA 1)
- SNORD115-1 (small nucleolar RNA, C/D box 115-1)
- PPARG (peroxisome proliferator activated receptor gamma)
- FSHB (follicle stimulating hormone subunit beta)
- LIPE (lipase E, hormone sensitive type)
- AKT2 (AKT serine/threonine kinase 2)
- PHKB (phosphorylase kinase regulatory subunit beta)
- PLIN1 (perilipin 1)
- BRAF (B-Raf proto-oncogene, serine/threonine kinase)
